Organism: Rattus norvegicus
Source: miEAA, miRBase Seed family mature

microRNAs (1):
- rno-miR-31a-5p

microRNA set: GGCAAGA
